# developmental and epileptic encephalopathy 87

Organism: Rattus norvegicus
Source: Alliance of Genome Resources disease annotations
Evidence codes: IEA electronic annotation

A developmental and epileptic encephalopathy characterized by global developmental delay, severely impaired motor and cognitive development, hypotonia, and onset of frequent refractory seizures or infantile spasms between 6 and 15 months of age that has material basis in heterozygous mutation in the CDK19 gene on chromosome 6q21.

Associated genes (2):
- Cdk19 (cyclin-dependent kinase 19): implicated via orthology, IEA based on CDK19 (Hsa), Cdk8 (Dme)
- Cdk8 (cyclin-dependent kinase 8): implicated via orthology, IEA based on Cdk8 (Dme)

Identifier: DOID:0112221
Synonyms: DEE87; early infantile epileptic encephalopathy 87; EIEE87
Parent terms: is a early infantile epileptic encephalopathy; is a autosomal dominant disease; is a developmental and epileptic encephalopathy
